lanosterol synthase activity
Homo sapiens, Gene Ontology annotations

Catalysis of the reaction: (S)-2,3-epoxysqualene = lanosterol. This is a cyclization reaction that forms the sterol nucleus.

Identifier: GO:0000250
Synonyms: 2,3-epoxysqualene-lanosterol cyclase activity; OSC; oxidosqualene-lanosterol cyclase activity; oxidosqualene:lanosterol cyclase activity
Parent terms: is a oxidosqualene cyclase activity
Aspect: molecular function
Evidence codes: EXP inferred from experiment; IBA biological aspect of ancestor; IEA electronic annotation; IGI genetic interaction; IMP mutant phenotype; TAS traceable author statement

Genes annotated directly (1):
- LSS (lanosterol synthase): enables, EXP PMID:14766201; IMP PMID:26200341; IGI with UniProtKB:P38604 PMID:7639730; TAS; 2 more
